Organism: Homo sapiens
Source: ChEA3, GTEx co-expression library
Content: the 300 genes whose expression follows the factor's most closely across GTEx samples

Co-expressed genes (300):
ZSCAN21 DDX19A ZNF322 DET1 CLCC1 ZSCAN20 ZCCHC4 HMGN3-AS1 MTX3 MCPH1 ICE1 TIGD7 TRIM32 CASP8AP2 WDCP IPO7 PRIMPOL AMER1 ALKBH8 BRF2 ABRAXAS1 RRP15 APOOL ZNF84 MTREX
TSTD3P RAB30-DT NEDD4 ADCY9 ATF1 PURA PCGF6 GLUD1P3 ZNF354C ZNF527 POLR3D MAVS TSTD2 RNASEH1 USO1 SYNC TAF5L SETD7 OGFOD1 ALG11 ZNF805 KRR1 MCM3AP RIOK2 ZBTB38
TIMM23B STAG1 ZNF891 TRMT61B FAM185A THTPA ZNF197 HCG11 TRIP11 SSPN ZNF17 RWDD4 NFIC VEZF1 ZNF485 GBE1 ZNF32-AS2 UBE3A ANO6 TBX15 TYW2 TTF1 SNORA31B CAPN7 MNAT1
DNAJC13 UBXN2A MBTPS2 ZNF283 DHX29 ZNF619 SMYD4 PCDHGB3 GEMIN5 RPAP3 THAP1 TTC33 AP4E1 ZNF234 CYB5R5 ZXDA UBE3C SHPRH METAP1D ZNF573 DNAJC24 ZFX ZNF71 E2F6 RWDD2B
ADSL BOD1 ECPAS SRFBP1 EIF3C FKBP7 IMMP2L ZNF639 PYGO1 ZNF623 ERCC6L2 SNHG21 KPNA1 SEC23A ZNF501 COPS2 FASTKD2 PLAA PHTF2 GIN1 POLK ZNF778 B3GALNT2 SMG1P5 TAF12-DT
UTP11 KLHL27 TATDN1 CUL5 RSL1D1 PKDCC RPAP1 HOXC10 YY2 ABCB10 ZC3H7A PHF20 SGCA COA7 WDR70 AIMP1 SLC7A6OS UTP14C GNL3L AVEN CDC73 ANAPC10 THRAP3 ZNF383 ZFHX3
CWC22 DYM TMEM233 ZNF593 UTP23 CEBPZ ASNSD1 TSR1 CEP89 NEK9 MKLN1-AS LARS1 AMOTL1 TANGO6 SIX4 TBC1D8-AS1 UBFD1 GTPBP8 MBNL1 SATL1 POLR3GL ZNF397 HYKK VEZT NHEJ1
SDAD1 ZNF879 CMIP MEF2D ZNF526 UBR1 RNF121 PCDHGA6 ZNF507 ZSCAN23 PITPNA-AS1 DNAAF10 KLHL20 CTF1 MITF YTHDF3 TYW1 MED20 METTL15 TTC27 EYA4 KPNA3 HOXC9 CSDE1 PRKAR2A
TMEM9B-AS1 ZNF343 ZNF41 UFSP2 USP9X BPNT2 URB2 PSMA7 PRORSD1P WDPCP HELQ MTERF3 FOXO1 BAZ1B GPN3 NFE2L1 MBNL1-AS1 RECQL ZNF491 SZRD1 NSMCE2 PRKRA ASB2 TBC1D19 UBIAD1
PHKA1 ZRANB3 NARS2 SCAF11 PTCD2 HGH1 MPG PRKG1 PRPF18 CDKAL1 RPA1 DPH6 ALPK3 HEXIM2 EEF1AKMT1 FAM133B ZNF567-DT ARID5B MEMO1 RGP1 RASA4B ERCC6L2-AS1 LYSMD3 NDUFAF2 RPRD2
NUFIP1 PDAP1 NAF1 CDC5L KLHL30 HOXC8 YME1L1 GCFC2 ABCF2 KPNA4 PCDHGA7 LIPT1 FCF1 RAP2C-AS1 TAF3 THAP6 ZNF45 INTS12 ZNF774 DDX50 MAP3K20 DPH5 ZNF181 PTPN14 RAD23A
POLA1 RRN3 ZNF407 ZNG1B IP6K3 RASA4 DNAAF5 SMAD4 MSC-AS1 RBM12B PDLIM3 TBCE ZNF347 RPF2 RBM27 PBRM1 NEXN MTDH SIX2 SPEG ARAP2 FLII DMD KANSL2 SEC31A

Transcription factor: ZNF70 (zinc finger protein 70)
